# HMGA1 (high mobility group AT-hook 1)

Organism: Homo sapiens
Source: ChIP-Atlas target genes
Method: ChIP-seq peaks within 1 kb of the transcription start site, averaged over public experiments; at most 1,000 genes are listed

Genes ranked by mean peak score (1000):
RGS12, FABP7, OXR1, PCDHGA9, NCOA7, ANGPTL6, CYP2C8, TBC1D1, SLC22A5, ZNF273, KCNMB2, MYBPC1, CA1, CLDN18, TMEM225B, ZNF732, GRIK2, VXN, ZNF595, MEF2C, KMO, E2F5, IFNA5, PDS5A, ACKR4,
SCN3A, IQCF3, MSTN, GNAT3, SEMA6B, ABCA10, OR2A2, MEP1A, SPINK14, DPH3, B3GNT6, GUCY2D, ICOS, LECT2, CDK1, POT1, ZFAND6, SYBU, NT5C2, MIA2, IFNA8, OR11H7, PLEKHG1, BTBD8, CCR8,
ZNF737, RNASE9, MAS1L, ARHGAP24, EFCAB8, EFCAB13, TRPM8, IL36RN, RXFP2, ARSF, PLCZ1, ALDH8A1, OR5P2, AMY2B, DNASE2B, NCOA1, TFEC, MRPL54, APBA3, CRISPLD1, GARS1, PSKH2, ASPN, CFAP126, ACVR1C,
LIPH, CNGA1, TTLL10, TSPAN19, LRRIQ1, CFAP74, LMOD2, TYW1, SBDS, SNTG1, ZNF337, CNTN4, OMD, WFDC10A, CDIN1, KLKB1, PLAC8, TBX4, SPATA31J1, SLCO1B3-SLCO1B7, CHMP4C, TUBAL3, NAALADL2, ACTRT3, OR1Q1,
HLA-DPA1, ZC3H11D, OPN5, VN1R5, EYS, CTSV, OR11H2, CBFA2T2, NRG1, HTR3A, INPP4B, ZNF317, IRAG2, BORCS7, PCDHA2, PPP1R12A, PFDN4, GRB14, TCTN2, OR11H1, OR11H12, SAMSN1, KRT6C, OR2J1, CDH19,
ZNF680, CHRM2, CD84, LY6G6D, ERMN, A2M, IFNA13, COL21A1, SYNE1, RGS7BP, ATP6V0A4, BCL2A1, SMCO1, PUS10, USP14, CX3CR1, FOXR1, TAAR8, CXXC1, ECM2, IFNA14, CCDC102B, ANXA10, MFAP1, RGS1,
PLSCR4, CKMT1B, P2RY12, GOLGA8T, ZNF804B, RFX3, SAMHD1, OR2AK2, OR6C3, TMEM212, ITGB6, GSTP1, AREG, NPIPB8, NCOR1, GJA9, LRRC69, RMDN2, ZNF35, MICU1, ELF1, OR2J2, HBD, CLEC12A, ENTHD1,
PCYOX1, SNAP91, SLC25A21, CKMT1A, IFNA7, FKBP7, NT5C3A, PCDHGA10, KCNJ1, SCG3, GPR171, MYLK4, RASGRP3, GYPA, DLG1, MARCHF7, RNF7, OR52E4, DHX32, STAP1, ST6GAL1, CXCL11, BKGD, IFNA16, GOLGA8J,
ZNF18, MRPS35, ACBD7, RNF38, CLVS1, LANCL1, CLNK, RHEX, OR7D2, ZNF66, IFNA21, CDC42EP3, PHACTR2, ZNF536, HLA-E, ZBED11, ABT1, OR6J1, RGPD1, GYPB, NPS, NEUROD6, IL15RA, ZMPSTE24, TSHB,
IFNA17, KLRF1, C8B, GOLGA8N, NPIPB6, OR56B4, PLPPR1, IL22, TAF2, ADD3, RMI2, RRAGB, ABCA9, CALCRL, OR5D18, SLC17A8, CLDN16, ASNS, ZPLD1, KLHL8, TYW1B, RUNX1T1, SPATA16, LYPD1, GOLGA8H,
GOLGA8K, ZBTB38, KRT6B, SP100, CRB1, CRYGD, FTCDNL1, CNGB3, IL20, PVR, OR10G8, MACIR, PLN, CSNK1G3, AMER2, IL33, EPYC, ITGA10, IL16, BTN2A1, OR2A25, REG1A, NDUFB7, WDR49, SCML4,
H4C12, LDLR, SUCNR1, CCT8, MYH8, HEMGN, C6, NRG4, VOPP1, NELL2, DUXA, C8orf89, KRTAP3-3, CLASP2, CDH12, DEFB131B, PPP2R5C, OR2L13, UGT2A1, RASSF8, CAB39L, IRAK1BP1, NAT2, PLAAT3, LYZL2,
CRYZL1, LMNTD1, ZNF543, WFDC8, DBNDD2, OR4Q2, OR2W3, S100A8, EPHA6, CPXCR1, LURAP1L, RFPL4A, GARNL3, NET1, ANXA2R, PPP1R1C, GPR22, NLRC4, ARHGAP21, RGS13, ANO3, ILDR1, TRIM64, F13B, IL15,
CCSER1, FOXP1, EBLN2, OR11A1, CCDC54, ZNF729, SLITRK6, TP63, DOP1B, IMPA1, FCGR2A, CLRN1, CCL23, SIRT1, MGAT4C, OR2K2, ANP32CP, RDH12, JCHAIN, PPHLN1, ZNF99, DNAJC12, IL9, PPA1, GOLGA8M,
OTOGL, IKZF3, LIMS1, C1orf185, ZNF215, PPP2R5A, MYT1L, DGKB, ICA1L, NCOA6, SLC9B2, OR8J1, IFNA6, ANKRD22, SLCO1B1, RD3L, GCNT1, H1-3, RFPL4AL1, CAVIN4, ANXA13, GRIA2, INPP4A, SIRT5, KLF5,
SMARCA2, CLRN3, SLC36A1, UQCC6, ZNF407, ARHGEF11, RFLNB, SPMIP7, OGN, KLRC1, MYOT, MAP9, TSPAN8, GYPE, ZNF208, MROH9, CALM1, ASPH, YAE1, REPIN1, RIPK2, NDUFB4, OR2G3, ATP13A3, EVA1A,
ST7, PLEKHA5, ABCB1, BTBD10, SLC4A5, GPR34, CDK5RAP1, GABRA6, TUBA1C, MAP2, FOLH1B, ATOH7, VIT, ZNF385B, THSD4, PCDH11X, PPP1R21, SPDYA, PTPRQ, EIF4EBP2, RIMS1, ASAH2, ZNF224, KLHL13, SNX3,
GYS2, C9orf57, ODAM, ITPRID1, PJVK, MCTP2, CD163, ATP5F1E, OR5W2, KCNH7, ZNF618, TBX18, RBMXL2, HRNR, BCKDHB, XCL2, OR5I1, IFNB1, OR4L1, COL28A1, CNTN3, NAP1L2, SLC19A4P, RBBP8, LIFR,
CRYBA1, TAS2R14, ZDHHC4, LYZL1, PLCH1, ZNG1E, KLB, RUFY3, SLC16A7, MYH2, TTC39C, ASIP, CARD6, ABL2, TRAT1, CNTN5, CYP7A1, GOLGA8R, GBP3, NUP35, COIL, NAIP, NR1H4, CTSD, EHBP1,
KLRC4-KLRK1, SLC14A1, RUBCNL, CFI, ANKRD33, SERPINB7, FASTKD1, PCDHGA12, FGFBP2, KIAA0825, DOCK10, LAIR2, CFLAR, OR5T3, FAM13A, SPINK5, CLECL1, CHRM5, C6orf89, SPIRE1, CSPP1, TSHZ2, CYP39A1, BAHCC1, CPS1,
ZNF567, AGTR2, POSTN, PARVB, FAM153B, IFNA10, ACVR1B, NCK1, HIP1, DNAJC25-GNG10, DNAJC25, CSN3, DMP1, RORB, CHN2, CD36, MYCT1, KLRC4, IFNA4, ANKRD28, UBD, SLC45A2, OR4C46, OR6K3, PIP4P2,
CLEC1A, SLC14A2, MTRF1, KERA, A1CF, OR6C68, NDUFB5, MRPL47, ASB15, ZNF573, EXPH5, CCL28, TNNI3K, OR52Z1, NFIB, CHRNA7, MED21, GOLGA8O, DTD2, OR8K5, TRIP12, SPATA31A1, GRM3, DNAJC27, OTOL1,
ZNG1C, OR4F17, NDP, CCL3, TOR1AIP2, MEF2A, AMELX, SORT1, ST3GAL6, GCM1, CRISP3, USP40, LRRTM4, ITGB7, SLC18A1, FLRT3, CRYGA, SELL, SCOC, DACH2, PPFIA2, GRAMD1C, ASB4, NACA2, MAML3,
TFDP2, SLC30A8, XKR3, ANGPT1, GOLGA8Q, OR5L1, ARHGAP32, ZNF506, OR8G2P, MNDA, GTF2H5, IQCF1, ZNF880, IFNA2, CNPY1, CLCC1, FRMD3, SCAPER, MAP3K19, ALDOB, RAPGEF1, NR5A2, SMIM31, FRMD7, FMN2,
PON3, ZNF124, PRKG1, IL13RA2, PLS1, EPB41L3, PCDHGA8, ADGRF1, IFNG, HCRTR2, GAPT, VIP, OR1F12P, RHAG, MRPS30, DEFB112, TMED10, OR56A5, CCDC158, NLRP12, CSRNP3, LIPI, RBFOX2, HSPB3, IL33R,
CCDC172, TRIM49D1, RAD51AP2, STX19, HBB, TGS1, SLC5A8, TMIGD3, ADORA3, BTN3A3, OR5H2, ARHGEF33, MTRNR2L2, ANGPTL3, SCHIP1, AGBL3, TIAM2, SULT1E1, CLEC4D, TM4SF18, TMPRSS11F, OR9G9, OR9G1, IFI44, PRG4,
IL5, PTPRC, FGFBP3, ZNF781, KLRK1, TRAPPC3L, TAOK3, MAGEA8, ALB, ZNF85, TMEM68, SPTA1, DOP1A, OR13F1, MCTS1, MAGEA9B, MAGEA9, KLHL41, NPFFR2, MAP3K7CL, EVI2B, MYBPC3, LRRC70, ZNG1F, HFM1,
BANK1, AEBP2, DAZL, PDC, DMD, LRRC37A3, PIK3C2G, CEP97, DDX4, TNFSF8, OR2AJ1, IFI16, CTAGE8, OR10A6, NCAM2, GABRR3, BCAP29, ZNF626, SPINK1, LMNA, PNLIPRP3, MBD3L5, PDE4D, CCSER2, AFP,
GOLPH3L, CFHR5, SLC4A10, FABP12, BSDC1, PCDHGA11, CP, OR8U8, OR8U1, CPB1, DISP1, SUMO4, EFEMP1, CYLC1, AGTR1, SLC4A4, ZNF615, PNP, SMIM40, SEM1, OSTN, PLSCR1, ARHGEF18, CTR9, SLC25A46,
COX7A2, MTFR1, FLACC1, CLDN23, SYCP2, FAM217B, ARHGAP19, ABCC11, GIMD1, DNAJC2, METTL27, SCAND1, IPO11, CFH, TRIM10, DIPK1A, MTRNR2L8, WDR7, GPR18, GAP43, IPO8, SLCO1B3, MKRN2OS, TRAM1, PDE1A,
PRKACB, KLRC2, NRAP, TRDN, SPIN4, SAMD9L, PMCH, NRXN1, FOXK2, CCR3, ZNF724, FAM106C, PLS3, TMEM62, TENT5D, MAP7, CYBB, RTN4, GPRASP3, OR8B3, FBXO36, ITLN2, TASP1, PLCXD1, BMP2,
TAAR9, USP29, RNF212B, CEP57L1, CSMD3, PTP4A1, EFCAB9, TGM7, TTC22, ZNF90, GLRB, SPATA31A7, SPATA31A5, CLUL1, USP50, ZNF607, DEFB110, CFAP298-TCP10L, CFAP298, MBD3L4, GPR141, UPF3A, KLHL3, MEI4, ADAM7,
ESR1, BTN1A1, SLAMF6, TEX50, RAB23, POU1F1, EIF2S3B, H3C10, ASIC5, MEPE, ZBED8L, BRAF, DSG3, P2RY14, DCDC1, AMPD3, OR5K3, SNRPN, TAAR1, SLC19A3, TTN, IL2, RSPH4A, ABCA8, SPATA31A3,
DICER1, MRPL24, PPFIBP2, OR8H2, MYRFL, HAS2, PCDHGB1, KCNE1, CDHR3, OR5L2, HTN3, ERO1A, CTAGE4, ABI3BP, PDE11A, NPIPB9, LOC400499, IFNA1, CHRNB3, MBD3L3, DEFB131A, SPATA18, HERC6, SLC18B1, RAB40A,
JAKMIP1, PEMT, KLHL15, SLC25A16, OR13A1, OR13D1, LAMP5, C3orf85, MOK, CHODL, SLC12A6, BOLA1, TRPC1, ST6GALNAC5, H3-3B, OR4F5, NPIPB5, SGSM3, CD300LD, FGB, ZNG1B, UBXN2B, ZNF233, ROBO1, NMNAT3,
SYT1, NPIPB3, MCF2, SPIN2B, PCDHB1, HSD3B1, CFHR1, ASB10, ARID1B, OR10G7, XCL1, MACROD2, GDAP1, PRR16, CFC1, EPCAM, CHMP7, ANKEF1, TMEM67, XIRP2, UTP20, OR10A7, ETFDH, MAST4, GPR87,
OR6C6, CFC1B, MAGEB1, ZNF221, ZIM3, RGPD8, RGPD5, ZNF430, H4C11, FRG2B, LCE3D, TMPRSS11D, PIK3R1, VAPB, NPIPB12, PPP1R2C, SLMAP, CCDC68, KRTAP19-6, QTMAN, PDE4B, ZNF614, BUB1B-PAK6, CCDC149, RABGEF1,
SOX6, PTPRR, FAM107B, RBM44, ADA2, CSTA, SMIM18, PDZRN4, MS4A6A, HLA-DOA, E2F8, JPT2, FAM47C, FBXO9, PABPN1, GRXCR1, C6orf118, ZNF596, CRYAB, PCDHGB7, NDUFV3, CSN2, PAAF1, ZNF681, OR4K14,
TCAF1, RGPD6, MTHFD2L, DLG2, MTO1, BANP, OPRPN, TMEM156, CCNA2, TRIM69, TCAF2, PDLIM3, PNMA6F, RLN2, ABCG2, CREM, SFTPC, LGI3, BCAS1, ASB8, ZC3H6, MS4A14, PCDHA11, MAP3K4, IL18R1,
KRT24, TRIM49D2, SSX7, FRA10AC1, TMPRSS11A, ERICH6, OR8I2, SLC3A1, RPL21, OR1L4, MMP7, ENPP3, UBQLN2, WWTR1, SYTL5, MMS22L, DDAH1, STYX, CREB5, NETO1, FOXP2, UGT2A3, PIWIL4, MSANTD2, KAAG1
